negative regulation of protein refolding (GO:0061084)
Homo sapiens, miEAA, GO Annotations indirect mature

microRNAs (29):
- hsa-let-7b-5p
- hsa-miR-1-3p
- hsa-miR-124-3p
- hsa-miR-127-3p
- hsa-miR-1275
- hsa-miR-128-1-5p
- hsa-miR-128-2-5p
- hsa-miR-155-5p
- hsa-miR-193b-3p
- hsa-miR-26b-5p
- hsa-miR-328-5p
- hsa-miR-331-3p
- hsa-miR-383-3p
- hsa-miR-4260
- hsa-miR-450a-2-3p
- hsa-miR-4665-5p
- hsa-miR-4767
- hsa-miR-484
- hsa-miR-5572
- hsa-miR-615-3p
- hsa-miR-6751-5p
- hsa-miR-6795-5p
- hsa-miR-6803-5p
- hsa-miR-6877-5p
- hsa-miR-6885-5p
- hsa-miR-6887-5p
- hsa-miR-7109-5p
- hsa-miR-92a-3p
- hsa-miR-92b-3p
